pancreatic polypeptide receptor activity
Xenopus tropicalis, Gene Ontology annotations

Combining with pancreatic polypeptide PP to initiate a change in cell activity.

Identifier: GO:0001602
Parent terms: is a neuropeptide Y receptor activity
Aspect: molecular function
Evidence codes: IBA biological aspect of ancestor

Genes annotated directly (3):
- npy4r (neuropeptide Y receptor Y4): enables, IBA
- XB996286 (provisional ortholog of neuropeptide Y receptor Y4): enables, IBA
- npy5r (neuropeptide Y receptor Y5): enables, IBA
